# insulin-like growth factor receptor binding

Organism: Macaca mulatta
Source: Gene Ontology annotations
Aspect: molecular function
Evidence codes: IBA biological aspect of ancestor; IEA electronic annotation

Binding to an insulin-like growth factor receptor.

Genes annotated directly (2):
- IGF1 (insulin like growth factor 1): enables, IEA; IBA
- IGF2 (insulin like growth factor 2): enables, IBA; IEA

Genes annotated directly: enables, IEA (10):
ARRB1, CREG1, INS, INSR, IRS1, PIK3R1, SHC1, SOCS1, SOCS2, YWHAG

Identifier: GO:0005159
Synonyms: IGF receptor binding
Parent terms: is a signaling receptor binding
